Organism: Rattus norvegicus
Source: Alliance of Genome Resources disease annotations
Evidence codes: IEA electronic annotation

Associated genes (1):
- Tp53 (tumor protein p53): implicated via orthology, IEA based on TP53 (Hsa), Trp53 (Mmu)

Disease: Li-Fraumeni syndrome 1
A Li-Fraumeni syndrome that has material basis in heterozygous mutation in the TP53 gene on chromosome 17p13.1.
Identifier: DOID:0111503
Synonyms: LFS1
Parent terms: is a Li-Fraumeni syndrome
